ZNF468 human tf ARCHS4 coexpression
Homo sapiens, Enrichr library ARCHS4 TFs Coexp

Set type: genes whose expression correlates most with the named gene across public RNA-seq samples
Resource: http://amp.pharm.mssm.edu/archs4

Genes (299):
ABC7-42391500H16.4 ABCE1 ABHD6 AC091492.2 ACAA2 ACTBP7 ADCY10 ADHFE1 AFG1L AFG2A AHI1 AIRIM AK3P3 ALG12 AP006285.1 AP006285.2 AP1B1P1 AP4E1 APOBR ATP5F1C BAG4 BBS7 BRIX1 BTF3L4P2 BZW1
C12orf43 C1orf56 C6orf62 CABP4 CACYBP CAPZA1 CCNC CCT8 CDC42P3 CDK7 CEP85L CEP97 CFAP97D1 CLLU1 COMMD10 COQ10B COQ6 CRTAM CSNK1A1 CSNK1G3 CSTF1 CTC-559E9.6 CTD-2267D19.4 CTD-2301A4.3 CTD-2583A14.11
DLEU1 DNAAF5 DNAJC15 DNAJC3 DNTTIP2 DPAGT1 DYNC1LI1 EAF1 EBP ECD EFCAB3 EFL1 EIF1AD EIF2S1 EIF2S3 EIF3I EIF4E EIF4EP2 EIF5A2 ERCC8 ESCO1 EXOSC8 EXPH5 FRMD1 FRMD5
FUT8 G2E3 GABPB1 GAPDHP20 GAPDHP32 GATB GNAI3 GOLGA5 GPN1 GPR171 GPRASP2 GPX6 GTF2A2 GTF2IP7 GYPB GZMB HACD3 HARS1 HAUS8 HCG22 HELZ HNRNPA1P27 HNRNPA1P30 HNRNPA1P58 HNRNPA1P68
HSP90AA6P HSPA8 HSPA8P5 HSPA8P8 HSPD1P7 HSPE1P3 HYKK IFNG INSL6 IPO7P1 KCNK1 KCNMB3 KCTD18 KIR2DS2 LDHAP2 LDHAP4 LLPH LSM12 M6PR MAPK1IP1L MEA1 MED6 MIER1 MMADHC MORF4L1
MRPS17 MRPS6P2 MRPS7 MTATP6P27 MTNAP1 MTRF1 NAA25 NDUFV2P1 NOC3L NOL10 NOL9 NOLC1 NOP58 NPM1P36 NUBPL NUDCD1 NUDT19 OGFOD1 OMA1 PACC1 PAK1IP1 PCDHGA1 PCDHGA8 PEX2 PHACTR2
PMS2P11 POU5F2 PRDX3 PRMT1P1 PSMA2 PSMA3 PSMD11 PSMD12 PTCD3 RABL3 RBAK-RBAKDN RBM23 RNF38 RNF6 RP1-217P22.2 RP11-119F19.4 RP11-161H23.10 RP11-193H5.2 RP11-235E17.5 RP11-263K4.1 RP11-307A17.2 RP11-307P22.1 RP11-329J18.4 RP11-345I18.4 RP11-345J4.5
RP11-432B6.1 RP11-444E17.6 RP11-449H3.3 RP11-463D19.2 RP11-474G23.1 RP11-483G21.3 RP11-484D2.3 RP11-488L18.1 RP11-56B16.2 RP11-582E3.4 RP11-611O2.3 RP11-648O15.1 RP11-804M7.1 RP3-461F17.3 RPA2 RPL21P136 RPL23AP52 RPL23AP87 RPL3P2 RPL5P31 RPSAP33 RRP15 RTCB RWDD1 SAP18
SAR1A SCFD1 SDCBP SDCBPP3 SDHD SDR42E1 SEC13P1 SEPSECS SET SETD2 SHQ1 SKIC3 SKIL SLC30A2 SLC30A7 SLC60A2 SLIRP-OT1 SLU7 SMU1 SNX11 SPATA31A7 SRP19 SRPRB SRSF3 SSR1
STON2 STRN3 SUMO1 SYAP1 SYCE3 SYNRG TAF13 TAF9 TENT5A TGIF1 THRAP3 THUMPD1 TIGIT TIMM17A TLK1 TMEM105 TMEM135 TMEM209 TMEM267 TMTC3 TNFAIP8 TNFRSF9 TOR1AIP2 TPI1 TPI1P4
TPTE2P2 TRAV1-1 TRBV5-5 TRBV6-2 TRBV6-3 TRIML1 TRMT6 TSPAN31 TSPYL1 TUBAL3 UBE2N UCHL3 UTP11 VDAC1P7 VDAC2P1 VTA1 WDR12 WDR36 WDR83 XCL2 YAF2 YIPF5 ZBED2 ZBTB32 ZCCHC9
ZFP42 ZMYND8 ZNF101 ZNF121 ZNF2 ZNF28 ZNF280B ZNF317 ZNF345 ZNF347 ZNF486 ZNF496 ZNF544 ZNF558 ZNF701 ZNF714 ZNF716 ZNF718 ZNF75D ZNF845 ZNF969P ZNHIT6 ZSCAN21 ZSWIM2
